transcription cis-regulatory region binding
Homo sapiens, Harmonizome dataset GO Molecular Function Annotations 2025

Link: http://amigo.geneontology.org/amigo/term/GO:0000976
Set type: molecular function
Association: gene-molecular function associations from curated gene annotations
Measurement: association by literature curation

Genes (549):
ACTN4, ADNP, AEBP1, AGO1, AGO2, AHR, AHRR, AIRE, ALX1, ALX3, ALX4, ANKRD23, AREG, ARID4A, ARID4B, ARID5A, ARID5B, ARX, ASCL1, ASCL2, ASCL3, ASCL4, ASCL5, ASH2L, ATF3,
ATF4, ATF5, ATF6, ATF6B, ATF7, ATMIN, ATOH7, BAHD1, BARHL1, BARHL2, BARX1, BARX2, BASP1, BBX, BCOR, BHLHA9, BMAL1, BRCA1, BRD4, BRD7, CARM1, CASZ1, CDC5L, CDK5RAP2, CDX1,
CDX2, CDX4, CEBPA, CEBPB, CHD3, CIC, CIITA, CREB3L1, CREB3L2, CREB3L3, CREB3L4, CREBRF, CREM, CRX, CRY2, CTCF, CTCFL, CUX1, CUX2, DACH1, DAND5, DDIT3, DEAF1, DHX36, DLX2,
DLX3, DLX5, DMBX1, DMRT1, DRAP1, DRGX, DUX1, DUX3, DUX4, DUX5, DUXA, DUXB, E2F1, E2F2, E2F3, E2F6, E2F7, E2F8, E4F1, EGR1, EGR2, ELL, ELL2, ELL3, ENO1,
EPAS1, ERBB4, ESRRB, ESX1, ETS1, ETV5, ETV6, ETV7, FERD3L, FIGLA, FLII, FOS, FOSL2, FOXA1, FOXA2, FOXA3, FOXC1, FOXC2, FOXD3, FOXF1, FOXF2, FOXH1, FOXI1, FOXJ1, FOXK1,
FOXK2, FOXM1, FOXN1, FOXN2, FOXN3, FOXN4, FOXO3, FOXP1, GABPA, GABPB1, GABPB2, GATA1, GATA3, GATA4, GATA5, GATA6, GBX1, GBX2, GDNF, GFI1, GLI1, GLI3, GLIS2, GRHL1, GRHL2,
HAND1, HAND2, HDAC1, HDAC4, HDAC5, HESX1, HEY1, HEY2, HHEX, HIF1A, HIF3A, HINFP, HMGA1, HMGA2, HMGB1, HMGB2, HMX1, HMX2, HMX3, HNF1A, HNRNPL, HOXB1, HOXB8, HOXC10, HOXC13,
HOXC8, HOXD3, HOXD4, HOXD8, HOXD9, HSD17B4, HSF1, HSF2, IKZF5, IRF1, IRF2, ISL1, ISL2, ISX, JMJD8, JPH2, JUN, JUND, KCNH2, KCNH8, KDM5A, KLF1, KLF10, KLF11, KLF15,
KLF17, KLF4, KMT2D, LEF1, LHX1, LHX2, LHX3, LHX4, LHX5, LHX6, LHX8, LHX9, LMX1A, LMX1B, LOC124905412, LONP1, MACROH2A1, MACROH2A2, MAFK, MAX, MEF2A, MEF2C, MEF2D, MEN1, MESP1,
MIA3, MIXL1, MLXIP, MLXIPL, MMP12, MNT, MSX1, MSX2, MTERF3, MXI1, MYC, MYOD1, MYOG, MYT1, MZF1, NANOG, NCOR1, NFATC4, NFE2, NFE2L2, NFIL3, NFKB1, NFX1, NFXL1, NFYA,
NFYB, NFYC, NHLH1, NKX2-1, NKX2-2, NKX2-5, NKX3-1, NOTCH1, NOTCH2, NOTCH4, NPAS1, NPAS3, NPAS4, NPM1, NR1D1, NR1H3, NR1H4, NR1I2, NR1I3, NR2C2, NR3C1, NR5A1, NR5A2, OSR1, OSR2,
OTP, OVOL2, PARK7, PAX2, PAX6, PAX8, PBX1, PBX2, PEG3, PER1, PER2, PER3, PHOX2A, PHOX2B, PIAS1, PITX2, PLAGL1, POLRMT, POU2F2, POU5F1, PPARG, PRDM14, PRDM16, PRDM2, PRDM5,
PRDM9, PRDX5, PROX1, PTF1A, PURA, PURB, PURG, RARA, RB1, RBBP5, RBL1, RBL2, RELA, REST, RFX3, RFX5, RFX6, RFXANK, RFXAP, RHOXF1, RHOXF2, RHOXF2B, RNF10, RORA, RPS3,
RREB1, RUNX1, RUNX3, RXRA, RXRB, SALL2, SATB1, SATB2, SCRT1, SCX, SETX, SFPQ, SIM1, SIM2, SIX1, SLC25A37, SMAD2, SMAD3, SMAD4, SMAD6, SMARCA2, SNAI1, SNAI2, SNAPC3, SNCA,
SOHLH1, SOX10, SOX11, SOX12, SOX13, SOX17, SOX18, SOX2, SOX4, SOX5, SOX6, SOX7, SOX9, SP3, SPI1, SREBF1, STAT1, STAT3, STAT6, STOX1, STOX2, SUV39H1, SUV39H2, TAF2, TAF4,
TAF7, TAF9, TAL1, TBL1X, TBL1XR1, TBP, TBX20, TBX21, TBX22, TCF12, TCF15, TCF21, TCF23, TCF24, TCF7, TCF7L1, TCF7L2, TFAM, TFAP2A, TFAP2B, TFAP2C, TFAP2D, TFAP2E, TFAP4, TFCP2,
TFDP1, TFDP2, TFDP3, TFE3, TFEB, THRA, TIPARP, TNF, TP53, TP63, TP73, TRPS1, TWIST1, TWIST2, UHRF1, USF3, VEZF1, VSX1, VSX2, WT1, XBP1, XRCC5, XRCC6, XRN2, YAP1,
YY1, YY2, ZBED2, ZBED4, ZBED6, ZBTB10, ZBTB14, ZBTB17, ZBTB20, ZBTB4, ZBTB46, ZBTB48, ZBTB5, ZBTB8A, ZFHX3, ZFP3, ZFP37, ZFP41, ZFP57, ZFP69, ZFP69B, ZFP90, ZNF10, ZNF101, ZNF124,
ZNF133, ZNF14, ZNF142, ZNF169, ZNF174, ZNF175, ZNF177, ZNF180, ZNF19, ZNF197, ZNF217, ZNF248, ZNF25, ZNF263, ZNF266, ZNF281, ZNF3, ZNF335, ZNF337, ZNF343, ZNF35, ZNF391, ZNF395, ZNF398, ZNF404,
ZNF425, ZNF433, ZNF436, ZNF439, ZNF44, ZNF440, ZNF441, ZNF442, ZNF443, ZNF487, ZNF491, ZNF512B, ZNF513, ZNF516, ZNF517, ZNF529, ZNF550, ZNF554, ZNF555, ZNF556, ZNF557, ZNF558, ZNF559, ZNF560, ZNF563,
ZNF566, ZNF568, ZNF57, ZNF579, ZNF582, ZNF587B, ZNF589, ZNF596, ZNF599, ZNF614, ZNF619, ZNF620, ZNF625, ZNF627, ZNF639, ZNF641, ZNF658, ZNF669, ZNF674, ZNF684, ZNF69, ZNF696, ZNF70, ZNF700, ZNF705A,
ZNF705B, ZNF705D, ZNF705G, ZNF709, ZNF746, ZNF749, ZNF75A, ZNF764, ZNF768, ZNF77, ZNF778, ZNF785, ZNF79, ZNF791, ZNF799, ZNF80, ZNF808, ZNF823, ZNF844, ZNF846, ZNF875, ZNF878, ZNF891, ZSCAN2
